ZNF781 (Homo sapiens): relations recorded in curated interaction databases

ZNF781 interacts with ARHGAP24 (BioGRID) [PMID 36168627].